Disease: HMG-CoA synthase 2 deficiency
Species: Homo sapiens
Database: Rat Genome Database disease ontology annotations
Description: An amino acid metabolic disorder that is characterized clinically by episodes of decompensation (often associated with gastroenteritis or fasting) that present with vomiting, lethargy, hepatomegaly, non ketotic hypoglycemia and, in rare cases, coma and that has material basis in mutation in the HMGCS2 gene on chromosome 1p12.
Identifier: DOID:0081168
Synonyms: 3-Hydroxy-3-Methylglutaryl-CoA Synthase 2 Deficiency; 3-HYDROXY-3-METHYLGLUTARYL-COA SYNTHASE DEFICIENCY; HMGCS2D; HMGCS2 Deficiency; MITOCHONDRIAL 3-HYDROXY-3-METHYLGLUTARYL-COA SYNTHASE DEFICIENCY; Mitochondrial HMG-CoA Synthase Deficiency
Parent terms: is a autosomal recessive disease; is a mitochondrial metabolism disease; is a amino acid metabolic disorder; is a hypoglycemia
Evidence codes: EXP inferred from experiment; IAGP association of genotype and phenotype; ISS sequence or structural similarity

Genes annotated directly (1):
- HMGCS2 (3-hydroxy-3-methylglutaryl-CoA synthase 2): EXP from CTD; IAGP from ClinVar; IAGP from OMIM; 9 more
